# protein-L-histidine N-tele-methyltransferase activity

Organism: Saccharomyces cerevisiae S288C
Source: Gene Ontology annotations
Aspect: molecular function
Evidence codes: IBA biological aspect of ancestor; IDA direct assay; IEA electronic annotation; IMP mutant phenotype

Catalysis of the reaction: L-histidyl-[protein] + S-adenosyl-L-methionine = N(tele)-methyl-L-histidyl-[protein] + S-adenosyl-L-homocysteine.

Genes annotated directly (1):
- HPM1 (protein-histidine N-methyltransferase): enables, IMP (has input RPL3) PMID:20864530; IDA PMID:24865971; IEA; IBA

Identifier: GO:0018064
Synonyms: peptidyl-histidine N-methyltransferase activity
Parent terms: is a N-methyltransferase activity; is a protein methyltransferase activity; is a S-adenosylmethionine-dependent methyltransferase activity
